RP11-361F15.2
Homo sapiens, miEAA, NPInter precursor

microRNAs (3):
hsa-mir-181c hsa-mir-181d hsa-mir-411
